Organism: Homo sapiens
Source: Enrichr library DisGeNET
Set type: genes associated with a disease
Resource: https://www.disgenet.org

Genes (16):
- CCKBR (cholecystokinin B receptor)
- CDKN1A (cyclin dependent kinase inhibitor 1A)
- CDKN1B (cyclin dependent kinase inhibitor 1B)
- CDKN2B (cyclin dependent kinase inhibitor 2B)
- CDKN2C (cyclin dependent kinase inhibitor 2C)
- CHGA (chromogranin A)
- CXCL8 (C-X-C motif chemokine ligand 8)
- GAST (gastrin)
- IGF1R (insulin like growth factor 1 receptor)
- IL6 (interleukin 6)
- MEN1 (menin 1)
- MET (MET proto-oncogene, receptor tyrosine kinase)
- PIEZO2 (piezo type mechanosensitive ion channel component 2)
- SCT (secretin)
- SCTR (secretin receptor)
- TNF (tumor necrosis factor)

Set: Zollinger-Ellison syndrome
